Organism: Homo sapiens
Source: ChEA3 tissue library, retina
Content: genes co-expressed with the factor in samples of this tissue

Co-expressed genes (300):
CHCHD2P5, NDUFS5P4, OR2T11, PRAMEF25, OR11M1P, RP11-492C2.1, TBATA, RP11-173M1.3, RP11-332P22.2, RP11-321E2.5, OR5BD1P, VN2R9P, CYP4F2, VN1R68P, GLYCAM1, TBCAP3, RBMY1A1, RP5-1068H6.1, REG1CP, PRAMEF14, OR2N1P, RFPL3, OR10D4P, MTCO3P29, MTCO3P18,
KIR2DS4, SPATA31E3P, LINC02914, OR51A3P, CTD-2008O4.1, CST5, LACRT, OR56A4, TOMM22P6, SCGB1D4, GAPDHP47, CTD-3020H12.3, DPPA3P2, SIGLEC31P, KCNA10, RP11-324J13.3, PRB3, RP11-506B6.5, BCLAF1P1, KRTAP16-1, RP11-1360M22.10, OR51L1, CHIAP1, RP11-93O17.1, C9,
RP11-1006G14.5, RP1-43O17.2, ERICH4, IL36RN, RP11-3L10.2, RP11-638L3.2, MAPK6P2, RP11-1K3.1, CTD-2343P13.1, RP11-613G13.1, RP11-296L22.7, CTD-2355J17.2, RP11-149P14.1, C22orf42, CCR2, AC144838.2, OR1M1, TMEM174, PANX3, THPO, MTCO3P20, DCAF8L1, RCBTB2P1, RP11-93H10.1, OR7G3,
RP11-137P24.5, PAGE2, OR51A8P, CTD-3187F8.15, KCNJ1, OR7E8P, RP11-388G3.1, OR2J2, AK6P2, IGHV3-38, ACE3P, RP11-404K5.2, OR10C1, OR4A17P, RP11-564H18.1, OR4A50P, MTNR1B, RP11-719L21.1, CTD-2060F24.1, OR5M6P, OR56A7P, CDY19P, RP13-526J3.1, RP4-799G3.2, BTF3L4P4,
EEF1DP6, IGHV3-76, KIR2DL2, RPL23P10, PRAMEF10, OR2AP1, RP11-6B19.3, RP11-415D17.1, RP11-960H2.2, AC005255.6, OR7A11P, RBMY1F, CAPNS1P1, CDY12P, CDY13P, OR4X2, KRTAP23-1, TAS2R62P, TOMM22P3, ATP5MC1P7, IL25, KRTAP20-3, AC006335.10, IGHV3-79, KRT2,
OR1S1, OR4K12P, AC004866.3, EDDM3B, COX6B1P7, IGHVII-53-1, IGHVIII-67-4, PRAMEF29P, RP11-556I14.3, USP17L23, SPATA31F1, OR5AP1P, RP11-593F5.1, RP11-93B21.1, GRXCR2, RP11-740C1.2, AC006548.26, RP13-177J6.4, PRM1, MRPL57P6, GAPDHP17, HCG19P, RP5-1059H15.1, OR11H5P, OR5AK2,
AC073465.2, OR5AP2, OR52K2, TRAV12-2, RP11-158D2.1, RP11-51L5.1, RP11-419M24.2, HSFY1P1, RP1-269O5.3, DEFB106A, RP11-285M22.2, WASF5P, DDX53, ABC7-481722F1.1, MAGEA1, MTHFD2P4, ZYXP1, MTND5P31, RP11-646E18.3, PABPC1P9, KRTAP13-2, LLNLF-191E4.2, RP11-17E15.1, GATA4, MTCYBP15,
RP11-480O10.2, CYP2C19, RP11-397D21.1, FCF1P1, OR10D5P, OR2H1, PRAMEF8, MTCO2P6, MTND5P17, RP11-529I21.2, PRAMEF15, PRNT, OR10A5, CTA-369K23.1, OR10R2, AC069513.1, OR11I1P, OR5W1P, IGLV3-17, RBPJP7, PSMC1P6, OR2V1, OR7A3P, IGHV3-36, RP11-287J9.1,
RP3-468B3.4, RP11-1217F2.21, RP11-928F19.3, RP3-357I16.1, ELOCP15, ELOCP35, ELOCP8, FRG2DP, MUCL1, KNG1, KRT73, AC009491.2, FADS2B, RP11-428G5.4, SULT6B1, IGHV3OR16-16, AWAT2, OR4C46, MTND2P11, MAGEB16, CST11, FAM166AP7, RETNLB, WFDC6, FRG2HP,
UBE2Q2P8, MTCO3P19, RP11-39H3.1, OR13K1P, RP11-796L2.1, AGGF1P9, AC005539.2, SPINT3, OR5M5P, MRPS33P3, RPP40P2, KRT77, ELL2P4, OR14I1, AC019206.1, PRAMEF31P, FTH1P9, RP11-632K21.3, FBXO39, SLC25A20P1, CRP, OR4Q2, RPL29P2, CDCA4P3, SAXO1,
KRT75, IGLV3-16, PRAMEF30P, AF238380.8, OR5D15P, RP11-96K14.1, RP11-728D14.6, SLC17A2, CDY17P, IGHV1-17, IGHV3-52, IGHVIII-11-1, IGKV2-36, IGLV3-31, RP11-473E1.1, RP11-493E3.2, RP11-69H14.9, RP5-905H7.6, RP11-182E14.1, UQCRHP1, RP11-587P21.1, AC008746.9, RP11-12D5.3, PRR13P4, RP11-217F16.1,
OR8B8, RPTN, TRAV8-1, RP11-589F4.2, AC013403.13, OR7A15P, NIPA2P2, OR5B21, DCSTAMP, PA2G4P3, RP11-294C11.11, TAF9P1, TAF9P2, REG3A, OR4K16P, IGKV2-19, OTX2P1, RP11-434D2.8, YRDCP3, CDY22P, SSR1P1, PIGPP3, CABS1, HLA-DRB9, GS1-590J6.2

Transcription factor: ZNF474 (zinc finger protein 474)
